Organism: Homo sapiens
Source: Enrichr library Enrichr Users Contributed Lists 2020
Set type: gene lists contributed by users
Resource: https://maayanlab.cloud/Enrichr

Genes (848):
A3GALT2, ABCB4, ACP1, ACP5, ACSL4, ACTC1, ACTRT3, ACVR1C, ACVRL1, ADAM30, ADAM32, ADAM3A, ADNP2, ADRA2A, AGBL2, AK2, AKAP12, AKR1E2, AKR7A2, AKR7A3, AKR7L, ALG10, ALG10B, ALOX12, ALOX15B,
AMT, ANKDD1B, ANKK1, ANKRD33, ANTXR2, ANXA2R, APBB1IP, AQP12A, AQP12B, AQP2, ARFGAP3, ARHGEF15, ARHGEF33, ARID3C, ARL5C, ARX, ASAH2, ASIP, ATP6V0D2, ATP6V1G3, ATP8B5P, B3GALNT1, BBS10, BCOR, BHLHA9,
BHMT2, BLCAP, BOLA1, BOLL, BST1, BTBD19, BTN1A1, C1QL1, C1QL4, CACNG7, CACNG8, CALHM2, CAT, CBR4, CCDC102A, CCDC169, CCDC169-SOHLH2, CCDC180, CCDC62, CCDC68, CCDC81, CCL18, CCL28, CCL3, CCL3L1,
CCL3L3, CCL4, CCL4L1, CCL4L2, CCM2L, CD8A, CDC50B, CDK16, CDX4, CEACAM1, CEACAM18, CEACAM21, CEACAM3, CEACAM4, CEACAM5, CEACAM6, CEACAM7, CENPB, CER1, CFC1, CFC1B, CFHR1, CFHR2, CHODL, CHP2,
CHRD, CHRNE, CIDEB, CLDN23, CLEC14A, CLHC1, CLIC3, CLYBL, CMTM1, CMTM2, CNTNAP3, CNTNAP3B, CNTNAP3C, COCH, COL12A1, COL14A1, COL1A2, COMMD10, COX6A2, CPT1B, CR1, CR1L, CRB3, CRIPTO, CRIPTO3,
CRISP2, CRNN, CROT, CRYGD, CSRP1, CST6, CT45A1, CT45A10, CT45A2, CT45A3, CT45A5, CT45A6, CT45A7, CT45A8, CT45A9, CT47A1, CT47A10, CT47A11, CT47A12, CT47A2, CT47A3, CT47A4, CT47A5, CT47A6, CT47A7,
CT47A8, CT47A9, CT47B1, CT47C1, CTHRC1, CTPS2, CTSF, CTU1, CUZD1, CXCL1, CXCL2, CXCL3, CXCL5, CXCL6, CXCL9, CYB5R2, CYP11B1, CYP11B2, CYP2A13, CYP2A6, CYP2A7, CYP4F22, CYTH2, CYTL1, CYYR1,
DCBLD1, DCHS1, DCHS2, DDX43, DECR1, DEFA5, DEFB126, DENND2D, DES, DNAH6, DNAJA4, DNALI1, DOC2GP, DPPA2, DRC2, DRC4, DUSP19, DUSP22, DUSP23, DZIP1, ECHDC2, ECT2L, EFNB3, EFR3B, EGFL8,
EHBP1L1, EHHADH, EID3, EIF4E, ELK1, ELMO3, EMC10, EMG1, EMP3, ENTHD1, ERN2, ESAM, EXOC3L2, FAM187B, FAM217B, FAM221A, FAM24A, FAM24B, FAM50B, FBXO4, FBXO43, FCGR1A, FCGR1BP, FEZF1, FGF4,
FKBP11, FKTN, FLG2, FMO6P, FOLH1, FOLH1B, FOXG1, FRAT1, FRG2, FRG2B, FRG2C, FSCN2, FSIP2, FUT4, FZD1, FZD10, FZD10-AS1, GABRG1, GALNT3, GANC, GAS2L2, GDF1, GDF3, GDF7, GEMIN7,
GFRA4, GGCT, GHSR, GJC2, GJD4, GKN2, GLIPR1L2, GLYAT, GNAS, GOPC, GP1BB, GP5, GPNMB, GPR25, GPR27, GPR75, GPR83, GPRIN1, GREM2, GRIK2, GRM5, GSAP, GSDMA, GSDMD, GSTO2,
GSTT1, HAPLN1, HAS1, HGF, HLA-DRB1, HLA-DRB3, HLA-DRB4, HLA-DRB5, HMG20B, HORMAD2, HOXA6, HPDL, HSPA12B, HSPA2, HSPB6, HSPB9, HTR1A, HTR6, HTRA4, IAH1, IFIH1, IFITM1, IFITM2, IFITM3, IGFBP1,
IGSF9, IL2, IL6, ILDR1, ILDR2, INSRR, IRAK1BP1, IRF6, IRX6, ISLR2, ITGB6, ITGB7, IVL, KBTBD12, KBTBD13, KCNA5, KCNC2, KCNE3, KCNG3, KCNJ3, KCNJ9, KCNS1, KCTD19, KHDC1, KHDC1L,
KIF12, KIF15, KLF4, KLHL33, KLHL34, KLK7, KLK8, KLK9, KPRP, KRT27, KRTAP1-1, KRTAP1-3, KRTAP1-4, KRTAP1-5, KRTAP20-2, KRTAP27-1, KRTAP7-1, KRTAP8-1, LACTBL1, LAG3, LCE1B, LCE1C, LCE1E, LCE1F, LCE3A,
LCE3B, LCE3C, LCE3D, LCE3E, LCE6A, LDHA, LEFTY2, LELP1, LGALS7, LGALS7B, LIME1, LIPK, LPCAT2, LRRC24, LRRC34, LTB4R2, LTF, LY6G5C, LY75, LY75-CD302, LYPD2, LYPD3, LYPD5, M1AP, MAB21L1,
MAF, MALL, MAP10, MAPK11, MARCKS, MBD1, MCMDC2, MED30, MEX3B, MFSD6L, MIR100, MIR105-1, MIR105-2, MIR1306, MIR141, MIR155HG, MIR188, MIR193A, MIR199A1, MIR200C, MIR3065, MIR338, MIR377, MIR425, MIR503,
MIR532, MMP23B, MMP27, MN1, MNS1, MORF4L2, MORN5, MOS, MRGPRG, MRGPRX2, MRGPRX3, MRPL1, MRPS27, MS4A12, MS4A8, MSC, MSL3, MSL3B, MT1X, MT2A, MTNR1B, MYCL, MYCLP1, MYF5, MYF6,
MYO1G, NAALADL1, NANOG, NANOGP1, NANOGP8, NAP1L3, NBEA, NEURL1B, NHLH2, NHLRC1, NKAPL, NLGN2, NLRP14, NLRP2, NLRP7, NMD3, NME4, NMI, NMS, NNAT, NOVA1, NOX4, NOXO1, NPFF, NPFFR2,
NPY, NPY4R, NPY4R2, NR1I2, NR4A2, NUDT12, NUDT13, NUDT16, NUP210L, OCIAD2, OLFM3, OLFML3, ONECUT1, OPA3, OR10J1, OR10W1, OR11L1, OR13C8, OR14A16, OR14L1, OR1A1, OR1A2, OR1B1, OR1C1, OR1D2,
OR1D4, OR1D5, OR1N1, OR2AJ1, OR2AK2, OR2I1, OR2L2, OR2L3, OR2L5, OR2L8, OR2M2, OR2M3, OR2M5, OR2M7, OR2W3, OR3A1, OR3A3, OR4B1, OR4C16, OR4D11, OR4D2, OR4F17, OR4F4, OR4F5, OR4K2,
OR4S2, OR51G1, OR52L1, OR52L2P, OR52N2, OR56A5, OR5A2, OR5AN1, OR5B2, OR5B3, OR5D14, OR6B2, OR6F1, OR6P1, OR7A10, OR7A17, OR7A2P, OR7C1, OR7C2, OR8K3, OR9G1, OR9K2, OXT, PAPLN, PAQR6,
PARP14, PATE4, PAX4, PCDH11X, PCDH11Y, PCDH17, PCDH19, PCDHB11, PCDHB12, PCDHB15, PCDHB2, PCDHGC3, PCDHGC4, PCDHGC5, PCSK9, PCYT1B, PEG3, PEX11A, PEX7, PF4, PF4V1, PFN3, PGAM2, PGLYRP4, PHF11,
PHOX2A, PIGB, PIGZ, PIP, PIWIL2, PIWIL4, PKIB, PKLR, PKP1, PKP3, PLCXD3, PLEK2, PLEKHH3, PLIN2, PM20D1, PNLIPRP2, POLR1E, POM121L2, PON1, PON3, POU2AF1, PPM1L, PRB1, PRB2, PRB3,
PRB4, PRH1, PRH2, PRKCD, PROB1, PRORSD1P, PRPS1, PRR15, PRRT1, PRRT3, PRRT4, PRSS1, PRSS2, PRSS3, PRSS33, PRSS36, PRSS3P2, PSCA, PSG1, PSG3, PSG4, PSG6, PSG7, PSG8, PSG9,
PTER, PTGDR2, PTGER1, PTH2R, PTPN21, PTPRT, QRFPR, RAB27A, RAB36, RAD51C, RAET1E, RAET1G, RAET1L, RANBP2, RAX, RBM43, RBM46, RBP1, RCCD1, RCN3, REC8, RFX1, RGS22, RHCG, RINL,
RLN1, RLN2, RMND5A, RNASE2, RNASE3, RNF148, RNF39, RNH1, RPL31, RPTN, RTN4RL2, S100A6, S100A7, S100A7A, S100A7P3, S100A8, SAT1, SCG2, SCGB3A1, SDR16C5, SEC14L4, SEMA6C, SEPTIN14, SERPINA7, SGCZ,
SH3YL1, SIM1, SIPA1, SLC10A4, SLC16A11, SLC22A16, SLC25A42, SLC31A1, SLC35D3, SLC38A11, SLC38A4, SLC46A2, SLC4A10, SLC5A8, SLC9B1, SLC9B2, SLFN11, SLFN12, SLFN12L, SLFN13, SLITRK5, SMCP, SMIM17, SMLR1, SMN1,
SMN2, SNHG15, SNHG8, SNRNP25, SNX6, SOHLH2, SOX10, SOX15, SOX2, SOX2-OT, SP100, SPACA1, SPAG11A, SPAG11B, SPATA18, SPATA6L, SPATS1, SPEG, SPIB, SPINT4, SPRED3, SPRR1A, SPRR1B, SPRR2A, SPRR2B,
SPRR2D, SPRR2E, SPRR2F, SPRR2G, SPRR3, SPRR4, SPTBN5, SSTR1, STOM, STX16, STX4, SUSD3, SYT11, SYT15, SYT15B, SYTL3, TACSTD2, TAS2R1, TBKBP1, TBL3, TBPL2, TBX15, TBX5, TCEAL5, TCHHL1,
TCL1A, TCP11, TDRD1, TDRD5, TFAP2E, TFCP2, TGFB1I1, TICAM2, TMBIM1, TMC4, TMED7, TMED7-TICAM2, TMEM125, TMEM190, TMEM200C, TMEM252, TMEM278, TMEM37, TMEM42, TMEM61, TMEM79, TMPRSS12, TNFRSF25, TNFSF11, TNFSF14,
TNR, TP53RK, TRA, TRAC, TRAM1L1, TRAPPC5, TRAV12-1, TRAV12-2, TRAV12-3, TRAV9-1, TRIL, TRIM15, TRIM31, TRIM43, TRIM43B, TRIM49, TRIM49B, TRIM49C, TRIM49D1, TRIM49D2, TRIM51, TRIM51G, TRIM6, TRIM61, TRIM64,
TRIM64B, TRIM64C, TRIM77, TSC22D3, TSPYL5, TSTD1, TTBK1, TTC22, TULP2, TUSC1, TXNRD1, U2AF1, UBAP1L, UBXN2A, UMOD, USP11, UTS2R, VAMP5, VILL, VMO1, VPREB1, VSIG2, VSTM5, VWA5B2, WDR93,
WNT16, WNT5A, YBEY, ZAR1, ZBTB22, ZDHHC4, ZFP28, ZFP3, ZFP30, ZFP42, ZFP82, ZMYND15, ZNF124, ZNF136, ZNF160, ZNF22, ZNF235, ZNF263, ZNF267, ZNF333, ZNF347, ZNF354C, ZNF382, ZNF414, ZNF420,
ZNF454, ZNF467, ZNF471, ZNF486, ZNF506, ZNF551, ZNF569, ZNF582, ZNF583, ZNF606, ZNF607, ZNF663P, ZNF665, ZNF667, ZNF670, ZNF679, ZNF722, ZNF735, ZNF790, ZNF878, ZNF880, ZPBP2, ZSWIM2

Set: MEF-iPS diff ES DNA methylation
